# pm7

Organism: Caenorhabditis elegans
Source: Alliance of Genome Resources curated wild-type expression

seventh pharyngeal muscle cell layer

Genes expressed here (41):
- ace-3 (Carboxylic ester hydrolase): (Nematoda Life Stage, in situ reporter) PMID:12911746; (Nematoda Life Stage, in situ reporter) PMID:16806153
- ace-4 (Carboxylic ester hydrolase): (Nematoda Life Stage, in situ reporter) PMID:16806153
- anmt-2 (Nicotinamide N-methyltransferase): (Nematoda Life Stage, in situ reporter) PMID:11997343
- cbs-1 (Cystathionine beta-synthase cbs-1): (Nematoda Life Stage, in situ reporter) PMID:22240119
- cdr-4 (CaDmium Responsive): (Nematoda Life Stage, in situ reporter) PMID:18177893
- ceh-22 (Homeobox domain-containing protein;Homeobox protein ceh-22): (Nematoda Life Stage, in situ reporter) PMID:11783006; (Nematoda Life Stage, in situ reporter) PMID:14738885; 1 more
- cfi-1 (AT-rich interactive domain-containing protein cfi-1): (Nematoda Life Stage, immunohistochemistry) PMID:11959845
- eat-5 (Innexin eat-5): (Nematoda Life Stage, in situ reporter) PMID:19621339
- egl-19 (Voltage-dependent L-type calcium channel subunit alpha): (Nematoda Life Stage, in situ reporter) PMID:9321386
- elt-4 (putative transcription factor elt-4): (Nematoda Life Stage, in situ reporter) PMID:14573471
- F01F1.2 (COX assembly mitochondrial protein): (Nematoda Life Stage, in situ reporter) PMID:11997343
- F54C9.7 (uncharacterized protein): (Nematoda Life Stage, in situ reporter) PMID:11997343
- gly-11 (Putative polypeptide N-acetylgalactosaminyltransferase 11): (Nematoda Life Stage, in situ reporter) PMID:24098140
- hum-7 (Unconventional myosin-IXa-like): (adult Ce, expression assay) PMID:30389847; (larva Ce, expression assay) PMID:30389847
- ilys-3 (Invertebrate-type lysozyme 3): (Nematoda Life Stage, in situ reporter) PMID:27525822
- inx-10 (Innexin;Innexin-10): (Nematoda Life Stage, in situ reporter) PMID:19621339
- inx-11 (Innexin;Innexin-11): (Nematoda Life Stage, in situ reporter) PMID:19621339
- inx-14 (Innexin-14): (Nematoda Life Stage, in situ reporter) PMID:19621339
- inx-2 (Innexin-2): (Nematoda Life Stage, in situ reporter) PMID:19621339
- inx-3 (Innexin-3): (Nematoda Life Stage, in situ reporter) PMID:19621339
- inx-7 (Innexin;Innexin-7): (Nematoda Life Stage, in situ reporter) PMID:19621339
- inx-8 (Innexin-8): (Nematoda Life Stage, in situ reporter) PMID:19621339
- inx-9 (Innexin): (Nematoda Life Stage, in situ reporter) PMID:19621339
- K05B2.2 (RAB6-interacting golgin;Ras-associating domain-containing protein): (Nematoda Life Stage, in situ reporter) PMID:24098140
- lam-3 (Laminin subunit alpha lam-3): (Nematoda Life Stage, in situ reporter) PMID:12783803
- let-60 (Ras protein let-60): (Nematoda Life Stage, in situ reporter) PMID:9533963
- lev-11 (Levamisole resistant protein 11;Tropomyosin;Tropomyosin isoforms a/b/d/f;Tropomyosin isoforms c/e): (Nematoda Life Stage, in situ reporter) PMID:11676537
- mrpl-44 (Large ribosomal subunit protein mL44): (Nematoda Life Stage, in situ reporter) PMID:7581455; (Nematoda Life Stage, in situ reporter) PMID:21611156
- mvb-12 (Multivesicular body subunit 12A): (Nematoda Life Stage, in situ reporter) PMID:24098140
- myo-2 (Myosin-2): (Nematoda Life Stage, in situ reporter) PMID:7925019
- myrf-1 (Myelin regulatory factor homolog 1, N-terminal): (Nematoda Life Stage, in situ reporter) PMID:21989027
- ooc-5 (Torsin-like protein): (Nematoda Life Stage, in situ reporter) PMID:24098140
- pac-1 (GTPase-activating protein pac-1;PH domain-containing protein;Rho-GAP domain-containing protein): (Nematoda Life Stage, in situ reporter) PMID:7581455
- pezo-1 (Piezo-type mechanosensitive ion channel component 1): (Nematoda Life Stage, in situ reporter) PMID:35100363
- pnc-1 (nicotinamidase): (Nematoda Life Stage, in situ reporter) PMID:24753121
- sap-49 (Splicing factor 3B subunit 4): (Nematoda Life Stage, in situ reporter) PMID:9875223
- spp-7 (Saposin B-type domain-containing protein): (Nematoda Life Stage, in situ reporter) PMID:17526726
- sulp-3 (Sulfate permease family protein 3): (Nematoda Life Stage, in situ reporter) PMID:15814591
- tbx-2 (T-box protein 2): (Nematoda Life Stage, in situ reporter) PMID:16701625
- W05B10.4 (Ras-associating domain-containing protein): (Nematoda Life Stage, in situ reporter) PMID:11997343
- Y47D3A.14 (CMP/dCMP-type deaminase domain-containing protein): (Nematoda Life Stage, RNA in situ) PMID:22759833

Identifier: WBbt:0003721
Parent terms: is a pharyngeal muscle cell; part of terminal bulb
Child terms with annotated genes: pm7VR (1); pm7D (1)
